Organism: Homo sapiens
Source: miEAA, GO Annotations indirect mature

microRNAs (57):
hsa-miR-1-3p, hsa-miR-10a-5p, hsa-miR-1238-3p, hsa-miR-1245b-3p, hsa-miR-127-5p, hsa-miR-1299, hsa-miR-181a-5p, hsa-miR-1827, hsa-miR-193b-3p, hsa-miR-206, hsa-miR-3065-3p, hsa-miR-3074-5p, hsa-miR-30a-3p, hsa-miR-30d-3p, hsa-miR-30e-3p, hsa-miR-3124-3p, hsa-miR-3127-3p, hsa-miR-3200-5p, hsa-miR-329-3p, hsa-miR-335-5p, hsa-miR-338-3p, hsa-miR-362-3p, hsa-miR-3622a-3p, hsa-miR-3622b-3p, hsa-miR-4291,
hsa-miR-4310, hsa-miR-4522, hsa-miR-4530, hsa-miR-4539, hsa-miR-4635, hsa-miR-4649-3p, hsa-miR-4725-5p, hsa-miR-4762-3p, hsa-miR-483-3p, hsa-miR-500b-3p, hsa-miR-514a-5p, hsa-miR-518c-5p, hsa-miR-5193, hsa-miR-5196-3p, hsa-miR-5582-5p, hsa-miR-6128, hsa-miR-613, hsa-miR-6511a-3p, hsa-miR-6511b-3p, hsa-miR-660-3p, hsa-miR-670-3p, hsa-miR-6756-3p, hsa-miR-6765-3p, hsa-miR-6800-5p, hsa-miR-6865-3p,
hsa-miR-6871-3p, hsa-miR-7152-5p, hsa-miR-7157-5p, hsa-miR-7162-3p, hsa-miR-766-3p, hsa-miR-8485, hsa-miR-875-3p

microRNA set: membrane attack complex (GO:0005579)
